microRNA set: RUNX2
Species: Homo sapiens
Database: miEAA, TransmiR Transcription factors precursor

microRNAs (110):
- hsa-mir-11399
- hsa-mir-1193
- hsa-mir-1197
- hsa-mir-1200
- hsa-mir-12114
- hsa-mir-12116
- hsa-mir-12136
- hsa-mir-1228
- hsa-mir-1469
- hsa-mir-147b
- hsa-mir-151a
- hsa-mir-153-2
- hsa-mir-1537
- hsa-mir-185
- hsa-mir-195
- hsa-mir-199a-1
- hsa-mir-21
- hsa-mir-2276
- hsa-mir-2392
- hsa-mir-23a
- hsa-mir-23b
- hsa-mir-24-1
- hsa-mir-24-2
- hsa-mir-27a
- hsa-mir-27b
- hsa-mir-2861
- hsa-mir-29a
- hsa-mir-29b-1
- hsa-mir-3074
- hsa-mir-31
- hsa-mir-3133
- hsa-mir-3159
- hsa-mir-3162
- hsa-mir-3185
- hsa-mir-323a
- hsa-mir-329-1
- hsa-mir-329-2
- hsa-mir-33a
- hsa-mir-3605
- hsa-mir-3621
- hsa-mir-3663
- hsa-mir-3674
- hsa-mir-378d-2
- hsa-mir-378h
- hsa-mir-380
- hsa-mir-3937
- hsa-mir-3960
- hsa-mir-423
- hsa-mir-4251
- hsa-mir-4262
- hsa-mir-4279
- hsa-mir-4485
- hsa-mir-4502
- hsa-mir-4504
- hsa-mir-4506
- hsa-mir-4508
- hsa-mir-4642
- hsa-mir-4648
- hsa-mir-4654
- hsa-mir-4669
- hsa-mir-4677
- hsa-mir-4731
- hsa-mir-4744
- hsa-mir-4745
- hsa-mir-4761
- hsa-mir-4803
- hsa-mir-494
- hsa-mir-497
- hsa-mir-548j
- hsa-mir-550a-1
- hsa-mir-550a-2
- hsa-mir-550a-3
- hsa-mir-550b-1
- hsa-mir-550b-2
- hsa-mir-5692b
- hsa-mir-5692c-2
- hsa-mir-589
- hsa-mir-6165
- hsa-mir-625
- hsa-mir-628
- hsa-mir-629
- hsa-mir-641
- hsa-mir-661
- hsa-mir-6730
- hsa-mir-6741
- hsa-mir-6744
- hsa-mir-6745
- hsa-mir-6760
- hsa-mir-6761
- hsa-mir-6762
- hsa-mir-6772
- hsa-mir-6787
- hsa-mir-6808
- hsa-mir-6812
- hsa-mir-6819
- hsa-mir-6823
- hsa-mir-6841
- hsa-mir-6842
- hsa-mir-6853
- hsa-mir-6859-1
- hsa-mir-6859-3
- hsa-mir-6860
- hsa-mir-6871
- hsa-mir-6875
- hsa-mir-7106
- hsa-mir-758
- hsa-mir-760
- hsa-mir-7853
- hsa-mir-7854
- hsa-mir-8078
